Disease: lymphedema-distichiasis syndrome
Species: Xenopus laevis
Database: Alliance of Genome Resources disease annotations
Description: A syndrome characterized by lymphedema of the limbs and double rows of eyelashes that has material basis in heterozygous mutation in the FOXC2 gene on chromosome 16q24.1.
Identifier: DOID:0111509
Synonyms: hereditary lymphedema-distichiasis syndrome; LPHDST; lymphedema with distichiasis
Parent terms: is a autosomal dominant disease; is a syndrome; is a lymphedema
Evidence codes: IEA electronic annotation

Associated genes (2):
- foxc2.S (forkhead box C2 S homeolog): implicated via orthology, IEA based on FOXC2 (Hsa)
- foxc2.L (forkhead box C2 L homeolog): implicated via orthology, IEA based on FOXC2 (Hsa)
